Organism: Mus musculus
Source: miEAA, GO Annotations indirect mature

microRNAs (8):
mmu-miR-188-5p, mmu-miR-204-5p, mmu-miR-211-5p, mmu-miR-297a-5p, mmu-miR-297b-5p, mmu-miR-297c-5p, mmu-miR-3103-3p, mmu-miR-692

microRNA set: positive regulation of natural killer cell cytokine production (GO:0002729)
